# Combined immunodeficiency due to ZAP70 deficiency

Organism: Homo sapiens
Source: Orphanet rare diseases and associated genes

A very rare, severe, genetic, combined immunodeficiency disorder characterized by lymphocytosis, decreased peripheral CD8+ T-cells, and presence of normal circulating CD4+ T-cells, leading to immune dysfunction.

Associated genes (1):
- ZAP70 (zeta chain of T cell receptor associated protein kinase 70): disease-causing germline mutation(s), PMID:20301777

Identifier: ORPHA:911
Parent terms: is a Rare immune disease with inflammatory bowel disease; is a Combined immunodeficiency with low CD8 and normal CD4; is a Non-severe combined immunodeficiency
